Organism: Homo sapiens
Source: Enrichr library BioPlex 2017
Set type: proteins that physically interact with the named protein or belong to its complex
Resource: http://bioplex.hms.harvard.edu/

Genes (10):
ATP5F1B, ATP5PB, C3AR1, HTR2C, IPPK, LPAR1, POMK, RELL1, TACR1, VIPR2

Gene list: LASS2
